Organism: Mus musculus
Source: Enrichr library MGI Mammalian Phenotype 2017
Set type: genes associated with a phenotype

Genes (29):
- Cd300lf (CD300 molecule like family member F)
- Gnai2 (G protein subunit alpha i2)
- B3gnt2 (UDP-GlcNAc:betaGal beta-1,3-N-acetylglucosaminyltransferase 2)
- SERPINB1
- Sstr4 (somatostatin receptor 4)
- Clec4n (C-type lectin domain family 4, member n)
- Cd44 (CD44 antigen)
- Casp12 (caspase 12)
- Il17b (interleukin 17B)
- Mbtps1 (membrane-bound transcription factor peptidase, site 1)
- Socs2 (suppressor of cytokine signaling 2)
- Tnfaip8 (tumor necrosis factor, alpha-induced protein 8)
- Pik3cg (phosphatidylinositol-4,5-bisphosphate 3-kinase catalytic subunit gamma)
- Pcsk1 (proprotein convertase subtilisin/kexin type 1)
- Dusp1 (dual specificity phosphatase 1)
- Atg16l1 (autophagy related 16 like 1)
- Drd2 (dopamine receptor D2)
- Pink1 (PTEN induced putative kinase 1)
- Tax1bp1 (Tax1 (human T cell leukemia virus type I) binding protein 1)
- Map4k1 (mitogen-activated protein kinase kinase kinase kinase 1)
- Mir146 (microRNA 146)
- Grn (granulin)
- Muc2 (mucin 2)
- Nlrp3 (NLR family, pyrin domain containing 3)
- Mefv (Mediterranean fever)
- Mapkapk2 (MAP kinase-activated protein kinase 2)
- Tlr5 (toll-like receptor 5)
- Mmp7 (matrix metallopeptidase 7)
- Bpifa1 (BPI fold containing family A, member 1)

Gene list: MP:0008657 increased interleukin-1 beta secretion
